# PMC7690754 F17

Organism: Homo sapiens
Source: Enrichr library PFOCR Pathways 2023
Set type: genes read from a pathway figure of a published paper
Resource: https://pfocr.wikipathways.org/

Genes (11):
- PTPN14 (protein tyrosine phosphatase non-receptor type 14)
- SMO (smoothened, frizzled class receptor)
- LATS2 (large tumor suppressor kinase 2)
- SUFU (SUFU negative regulator of hedgehog signaling)
- CAT (catalase)
- HHIP (hedgehog interacting protein)
- NOTCH1 (notch receptor 1)
- PTCH1 (patched 1)
- EGF (epidermal growth factor)
- PBK (PDZ binding kinase)
- LATS1 (large tumor suppressor kinase 1)

Study: PMC7690754
